Organism: Homo sapiens
Source: ChEA3 tissue library, liver
Content: genes co-expressed with the factor in samples of this tissue

Co-expressed genes (300):
PROM2, TMTC2, NTF4, OR2T10, JPH2, KRT223P, SLITRK6, PRR15, TENT5B, PTGES, BNIPL, RPL29P19, CERCAM, CPXM2, OVCH2, DSC3, OR7C1, IRX2, WNT5A, SLC27A6, EFS, ASAP3, IRX2-DT, ANXA8, OR2T5,
KRT5, CDON, A2ML1, OR7E91P, KRT6A, STXBP6, L1TD1, BEAN1, THBS3, SNAI2, KRT17P1, SLC2A1, AC087650.1, VTCN1, UBL3, NECTIN4, SLC1A6, SMCO3, GRAMD2A, DSG3, NME2P1, CTB-60B18.22, CDSN, SEMA5A, ITGB6,
COL5A1, XAGE2, VGLL3, LAMA3, COL17A1, MFAP5, PKP1, CCDC80, SCEL, SSTR4, POU3F1, TNS4, GABRP, IVL, ZBED2, RP5-1155K23.4, ERVV-1, KRT24, KCTD1, RP11-807H22.6, CAPS, RP5-944M2.4, CORO6, CASQ1, ANXA8L1,
XG, OR2T35, NYNRIN, IRX1, LRRTM3, GJA5, RP11-438L7.3, AHNAK2, CACNA2D3, GOLGA6L2, TBX18, GJB3, MNMIP1, ANKFN1, KANK4, CGB7, P2RX2, TGM1, EMILIN2, CYP26B1, ADAMTS6, SPINT3, PORCN, TEAD3, LYPD3,
GREB1L, WFDC6, FUT8, KRT14, GPR78, ADGRF4, AC004870.5, BOLA3P2, SERTAD4, APOOP4, TIMP3, FGF11, BMP1, KCTD4, ATP2B4, LAMC2, RP11-339B21.8, RNF225, FBN1, KRT17P2, WWC3, CHIAP2, FAM181B, CLEC1A, CHST2,
STYK1, TNNT3, TCEAL4, SEMA3C, C5orf46, SLC39A2, ALCAM, KCNMB4, SACK1B, TES, KRTAP2-3, SH3GLB2, C8orf58, CADPS2, IL38, GRAMD2B, RECK, AC234582.2, PRELID2P1, TH, ASAP2, IGFBP3, DSC2, CLEC7A, PXN,
CCN1, DSG2, TCEAL3, OSR1, GATA3, SRGAP2, ERCC6, OR10A3, OR7E62P, GCNT1, CTB-60B18.23, DNAI1, CCNG2, CITED2, KLF8, MARVELD1, KLK3, ZNF827, CLXN, MXRA5, NOD2, PTK7, PLEKHG4B, METTL21C, AHDC1,
TMEM43, NOG, SLC18A3, NDUFB4P11, CMKLR2, ADAMTS7P3, CDH10, VGLL1, ZNF395, RP11-552J9.1, SPEG, MOXD1, KCTD16, OR14I1, PKP3, ODAPH, GPR87, KCNS1, CST6, SAMTOR, CFAP300, KCNK12, WNT2, ABCA12, PAGE3,
DSC1, TEX13A, ANXA1, ZBTB4, KRT16P5, ARHGAP40, HCFC1R1, MGAM, OR2T11, ENPP1, NKPD1, ZNF436, GALNT7, CCDC89, FANK1, UNC13D, MSLNL, FTHL18P, EPN3, CD248, UBASH3B, OR7E155P, SEMA4C, ST6GALNAC3, PPP2R3A,
GALNT13, SRGAP2C, EPGN, NEU2, KLC3, RGL2, PTPN21, TOM1L2, GALNT6, RP5-981L23.2, PSG5, UCN2, WFDC2, RP11-642E20.3, IL36RN, NSG1, OR2W5, NFATC4, KRT6C, HCG4, ATP10D, CAPG, PIAS3, RGCC, DUXAP2,
TGM4, TRIM63, ATG9B, PLCD1, RP11-642E20.5, MFAP2, CNKSR1, ZFP42, CRABP2, MUC1, SYTL1, ADPRH, OR9G1, UPK3BL1, DEFB4A, COL3A1, PLSCR5, DEFB103A, CRISPLD2, DEFB103B, RERE, GLCCI1, PHLDB2, COL7A1, MXRA8,
DOCK9, KCNJ15, SRC, POLR2MP1, KRT17, PLA2G4A, DEFB4B, ZP4, ITGAV, ALOXE3, MAML2, UPK2, PNMT, CACNG4, WDR62, CGB2, PHKA1, CDKN2B, HNRNPA1P33, COL1A2, ZDHHC7, OPTC, GGTLC2, POU2F3, ZDHHC3

Transcription factor: GRHL2 (grainyhead like transcription factor 2)
